Organism: Homo sapiens
Source: Rat Genome Database disease ontology annotations
Evidence codes: IAGP association of genotype and phenotype; ISS sequence or structural similarity

Genes annotated directly (11):
- MECP2 (methyl-CpG binding protein 2): IAGP from ClinVar PMID:15351775
- RLIM (ring finger protein, LIM domain interacting): IAGP from ClinVar PMID:25644381
- SMARCA1 (SNF2 related chromatin remodeling ATPase 1): IAGP from ClinVar PMID:25741868
- FGD1 (FYVE, RhoGEF and PH domain containing 1): IAGP PMID:11940089
- CLCN4 (Cl-/H+ antiporter 4): IAGP from ClinVar PMID:25741868
- IQSEC2 (IQ motif and Sec7 domain ArfGEF 2): ISS from MouseDO
- DLG3 (discs large MAGUK scaffold protein 3): ISS from MouseDO
- AFF2 (ALF transcription elongation factor 2): IAGP from ClinVar PMID:25741868
- GDI1 (GDP dissociation inhibitor 1): IAGP PMID:9620768; IAGP PMID:9668174; ISS from MouseDO
- ZNF81 (zinc finger protein 81): IAGP from ClinVar
- PTCHD1 (patched domain containing 1): IAGP from ClinVar; IAGP from ClinVar PMID:25131214

Further genes annotated to more specific terms (28):
- ACSL4 (acyl-CoA synthetase long chain family member 4)
- ARHGEF6 (Rac/Cdc42 guanine nucleotide exchange factor 6)
- ARX (aristaless related homeobox)
- BRWD3 (bromodomain and WD repeat domain containing 3)
- FRMPD4 (FERM and PDZ domain containing 4)
- FTSJ1 (FtsJ RNA 2'-O-methyltransferase 1)
- HUWE1 (HECT, UBA and WWE domain containing E3 ubiquitin protein ligase 1)
- IL1RAPL1 (interleukin 1 receptor accessory protein like 1)
- KIF4A (kinesin family member 4A)
- KLHL15 (kelch like family member 15)
- MID2 (midline 2)
- NEXMIF (neurite extension and migration factor)
- OGT (O-linked N-acetylglucosamine (GlcNAc) transferase)
- PAK3 (p21 (RAC1) activated kinase 3)
- RAB39B (RAB39B, member RAS oncogene family)
- RPS6KA3 (ribosomal protein S6 kinase A3)
- SLITRK2 (SLIT and NTRK like family member 2)
- SMC1A (structural maintenance of chromosomes 1A)
- SPTA1 (spectrin alpha, erythrocytic 1)
- SRPK3 (SRSF protein kinase 3)
- STEEP1 (STING1 ER exit protein 1)
- SYN1 (synapsin I)
- SYP (synaptophysin)
- TSPAN7 (tetraspanin 7)
- USP27X (ubiquitin specific peptidase 27 X-linked)
- USP9X (ubiquitin specific peptidase 9 X-linked)
- ZDHHC15 (zDHHC palmitoyltransferase 15)
- ZNF711 (ZFX family zinc finger ZNF711)

Disease: non-syndromic X-linked intellectual disability
A non-syndromic intellectual disability characterized by a X-linked inheritance pattern.
Identifier: DOID:0050776
Synonyms: X-linked non-specific mental retardation
Parent terms: is a non-syndromic intellectual disability; is a X-Linked Intellectual Developmental Disorders
Child terms with annotated genes: non-syndromic X-linked intellectual developmental disorder 111 (2); non-syndromic X-linked intellectual disability 106 (1); non-syndromic X-linked intellectual disability 104 (1); non-syndromic X-linked intellectual disability 19 (1); non-syndromic X-linked intellectual disability 103 (1); non-syndromic X-linked intellectual disability ARX-related (1); non-syndromic X-linked intellectual disability 21 (1); non-syndromic X-linked intellectual disability 58 (1); non-syndromic X-linked intellectual disability 99 (1); non-syndromic X-linked intellectual disability 50 (1); non-syndromic X-linked intellectual disability 81 (1); non-syndromic X-linked intellectual disability 9 (1); non-syndromic X-linked intellectual disability 96 (1); non-syndromic X-linked intellectual disability 105 (1); chromosome Xp11.22 duplication syndrome (1); non-syndromic X-linked intellectual disability 1 (2); non-syndromic X-linked intellectual disability 100 (1); non-syndromic X-linked intellectual disability 90 (1); non-syndromic X-linked intellectual disability 91 (1); non-syndromic X-linked intellectual disability 98 (1); non-syndromic X-linked intellectual disability 93 (1); non-syndromic X-linked intellectual disability 97 (1); non-syndromic X-linked intellectual disability 101 (1); non-syndromic X-linked intellectual disability 63 (1); non-syndromic X-linked intellectual disability 30 (1); non-syndromic X-linked intellectual disability 107 (1); non-syndromic X-linked intellectual disability 46 (1); non-syndromic X-linked intellectual disability 41 (1); non-syndromic X-linked intellectual disability 72 (1); Non-syndromic X-linked intellectual developmental disorder 114 (1)
